Phenotype: Short thorax
Species: Homo sapiens
Database: Human Phenotype Ontology gene annotations
Description: Reduced inferior to superior extent of the thorax.
Identifier: HP:0010306
Synonyms: Shorter than typical length between neck and abdomen
Parent terms: is a Abnormal thorax morphology

Genes with this phenotype in their diseases (51):
- ACAN (aggrecan): Spondyloepiphyseal dysplasia, Kimberley type (ORPHA:93283, very frequent)
- BMPER (BMP binding endothelial regulator): Diaphanospondylodysostosis (ORPHA:66637, very frequent)
- CCDC8 (coiled-coil domain containing 8 subunit of 3M complex): 3M syndrome (ORPHA:2616, frequent); 3M syndrome 3 (OMIM:614205, 6/6)
- CEP120 (centrosomal protein 120): Jeune syndrome (ORPHA:474, very frequent)
- COL2A1 (collagen type II alpha 1 chain): Platyspondylic dysplasia, Torrance type (ORPHA:85166, very frequent); Kniest dysplasia (ORPHA:485, frequent)
- CUL7 (cullin 7): 3M syndrome (ORPHA:2616, frequent); 3M syndrome 1 (OMIM:273750)
- DLL3 (delta like canonical Notch ligand 3): Autosomal recessive spondylocostal dysostosis (ORPHA:2311, very frequent)
- DMRT2 (doublesex and mab-3 related transcription factor 2): spondylocostal dysostosis 7 (OMIM:621523, 1/1)
- DYM (dymeclin): Dyggve-Melchior-Clausen disease (ORPHA:239, frequent)
- DYNC2H1 (dynein cytoplasmic 2 heavy chain 1): Jeune syndrome (ORPHA:474, very frequent); Short rib-polydactyly syndrome, Verma-Naumoff type (ORPHA:93271, very frequent)
- DYNC2I1 (dynein 2 intermediate chain 1): Jeune syndrome (ORPHA:474, very frequent); Short rib-polydactyly syndrome, Verma-Naumoff type (ORPHA:93271, very frequent)
- DYNC2I2 (dynein 2 intermediate chain 2): Jeune syndrome (ORPHA:474, very frequent); Short rib-polydactyly syndrome, Verma-Naumoff type (ORPHA:93271, very frequent)
- DYNC2LI1 (dynein cytoplasmic 2 light intermediate chain 1): Jeune syndrome (ORPHA:474, very frequent); Ellis-Van Creveld syndrome (ORPHA:289, very frequent)
- EVC (EvC ciliary complex subunit 1): Ellis-Van Creveld syndrome (ORPHA:289, very frequent)
- EVC2 (EvC ciliary complex subunit 2): Ellis-Van Creveld syndrome (ORPHA:289, very frequent)
- FGFR3 (fibroblast growth factor receptor 3): Thanatophoric dysplasia type 2 (ORPHA:93274, very frequent)
- FLNA (filamin A): Melnick-Needles syndrome (ORPHA:2484, very frequent); Terminal osseous dysplasia-pigmentary defects syndrome (ORPHA:88630, occasional)
- FREM2 (FRAS1 related extracellular matrix 2): Fraser syndrome 2 (OMIM:617666, 1/4)
- GLI1 (GLI family zinc finger 1): Ellis-Van Creveld syndrome (ORPHA:289, very frequent)
- HES7 (hes family bHLH transcription factor 7): Autosomal recessive spondylocostal dysostosis (ORPHA:2311, very frequent); spondylocostal dysostosis 4, autosomal recessive (OMIM:613686, 1/1)
- IARS2 (isoleucyl-tRNA synthetase 2, mitochondrial): cataract-growth hormone deficiency-sensory neuropathy-sensorineural hearing loss-skeletal dysplasia syndrome (OMIM:616007, 1/1)
- IFT122 (intraflagellar transport 122): cranioectodermal dysplasia 1 (OMIM:218330, 11/11)
- IFT140 (intraflagellar transport 140): Jeune syndrome (ORPHA:474, very frequent); short-rib thoracic dysplasia 9 with or without polydactyly (OMIM:266920, 3/8)
- IFT172 (intraflagellar transport 172): Jeune syndrome (ORPHA:474, very frequent)
- IFT52 (intraflagellar transport 52): short-rib thoracic dysplasia 16 with or without polydactyly (OMIM:617102, 1/1)
- IFT80 (intraflagellar transport 80): Jeune syndrome (ORPHA:474, very frequent); Short rib-polydactyly syndrome, Verma-Naumoff type (ORPHA:93271, very frequent)
- IHH (Indian hedgehog signaling molecule): Acrocapitofemoral dysplasia (ORPHA:63446, occasional)
- KIAA0753 (KIAA0753): Jeune syndrome (ORPHA:474, very frequent)
- LFNG (LFNG O-fucosylpeptide 3-beta-N-acetylglucosaminyltransferase): Autosomal recessive spondylocostal dysostosis (ORPHA:2311, very frequent)
- LTBP1 (latent transforming growth factor beta binding protein 1): cutis laxa, autosomal recessive, type 2E (OMIM:619451, 1/8)
- MBD5 (methyl-CpG binding domain protein 5): intellectual developmental disorder, autosomal dominant 1 (OMIM:156200, 1/2)
- MESP2 (mesoderm posterior bHLH transcription factor 2): Autosomal recessive spondylocostal dysostosis (ORPHA:2311, very frequent)
- NADSYN1 (NAD synthetase 1): vertebral, cardiac, renal, and limb defects syndrome 3 (OMIM:618845)
- NEU1 (neuraminidase 1): Sialidosis type 1 (ORPHA:812, very frequent)
- OBSL1 (obscurin like cytoskeletal adaptor 1): 3M syndrome (ORPHA:2616, frequent); 3M syndrome 2 (OMIM:612921)
- ORC6 (origin recognition complex subunit 6): Meier-Gorlin syndrome 3 (OMIM:613803)
- PRKACA (protein kinase cAMP-activated catalytic subunit alpha): Ellis-Van Creveld syndrome (ORPHA:289, very frequent)
- PRKACB (protein kinase cAMP-activated catalytic subunit beta): Ellis-Van Creveld syndrome (ORPHA:289, very frequent)
- PTH1R (parathyroid hormone 1 receptor): Blomstrand lethal chondrodysplasia (ORPHA:50945, very frequent)
- RIPPLY2 (ripply transcriptional repressor 2): Autosomal recessive spondylocostal dysostosis (ORPHA:2311, very frequent)
- RMRP (RNA component of mitochondrial RNA processing endoribonuclease): Cartilage-hair hypoplasia (ORPHA:175, occasional)
- RNU12 (RNA, U12 small nuclear): Craniosynostosis-anal anomalies-porokeratosis syndrome (ORPHA:85199, very frequent)
- SLC10A7 (solute carrier family 10 member 7): short stature, amelogenesis imperfecta, and skeletal dysplasia with scoliosis (OMIM:618363)
- SLC26A2 (solute carrier family 26 member 2): Achondrogenesis type 1B (ORPHA:93298, very frequent)
- SLC2A1 (solute carrier family 2 member 1): Hereditary cryohydrocytosis with reduced stomatin (ORPHA:168577, occasional)
- TBX6 (T-box transcription factor 6): Autosomal dominant spondylocostal dysostosis (ORPHA:1797, frequent); Autosomal recessive spondylocostal dysostosis (ORPHA:2311, very frequent)
- TRIP11 (thyroid hormone receptor interactor 11): achondrogenesis type IA (OMIM:200600, 1/1); Achondrogenesis type 1A (ORPHA:93299, very frequent)
- TRPV4 (transient receptor potential cation channel subfamily V member 4): Autosomal dominant brachyolmia (ORPHA:93304, very frequent)
- TTC21B (tetratricopeptide repeat domain 21B): Jeune syndrome (ORPHA:474, very frequent)
- WDR19 (WD repeat domain 19): Jeune syndrome (ORPHA:474, very frequent)
- WDR35 (WD repeat domain 35): Short rib-polydactyly syndrome, Verma-Naumoff type (ORPHA:93271, very frequent)
